Organism: Homo sapiens
Source: Enrichr library huMAP
Set type: proteins that physically interact with the named protein or belong to its complex
Resource: http://proteincomplexes.org/

Genes (38):
- RPL15 (ribosomal protein L15)
- EIF3B (eukaryotic translation initiation factor 3 subunit B)
- HADHA (hydroxyacyl-CoA dehydrogenase trifunctional multienzyme complex subunit alpha)
- ZNF622 (zinc finger protein 622)
- HNRNPU (heterogeneous nuclear ribonucleoprotein U)
- RPS20 (ribosomal protein S20)
- TRMT112 (tRNA methyltransferase activator subunit 11-2)
- RPS14 (ribosomal protein S14)
- RPS15A (ribosomal protein S15a)
- G3BP1 (G3BP stress granule assembly factor 1)
- RPS8 (ribosomal protein S8)
- RPS23 (ribosomal protein S23)
- SND1 (staphylococcal nuclease and tudor domain containing 1)
- RPLP0 (ribosomal protein lateral stalk subunit P0)
- RPL36 (ribosomal protein L36)
- RPL3 (ribosomal protein L3)
- RPL12 (ribosomal protein L12)
- RPL14 (ribosomal protein L14)
- RPL10 (ribosomal protein L10)
- RPL13 (ribosomal protein L13)
- RPL27 (ribosomal protein L27)
- CANX (calnexin)
- RPS5 (ribosomal protein S5)
- RPL24 (ribosomal protein L24)
- RPS3A (ribosomal protein S3A)
- RPL35 (ribosomal protein L35)
- YBX1 (Y-box binding protein 1)
- EEF1G (eukaryotic translation elongation factor 1 gamma)
- RPS4X (ribosomal protein S4 X-linked)
- RPL7 (ribosomal protein L7)
- RPS25 (ribosomal protein S25)
- RPS19 (ribosomal protein S19)
- RPS3 (ribosomal protein S3)
- FBL (fibrillarin rRNA 2'-O-methyltransferase)
- RPS13 (ribosomal protein S13)
- RPL10A (ribosomal protein L10a)
- RPL11 (ribosomal protein L11)
- RPS9 (ribosomal protein S9)

Gene list: EIF2S1
